Organism: Homo sapiens
Source: Enrichr library Azimuth 2023
Set type: marker genes of a cell type
Resource: https://azimuth.hubmapconsortium.org/

Genes (9):
HOPX, KLRD1, NKG7, ITGB1, CCL5, CD8A, YBX3, GNLY, CD8B

Gene list: PBMC-L3-CD8+ Effector Memory T 3
